Structure: MSpppap
Species: Caenorhabditis elegans
Database: WormBase anatomy annotations
Description: embryonic cell
Identifier: WBbt:0006174
Parent terms: is a embryonic cell

Genes expressed here (3):
- hlh-2 (Helix-loop-helix protein hlh-2): WBPaper00002826
- elt-6 (Transcription factor elt-6): WBPaper00040986; WBPaper00004833
- egl-18 (Putative transcription factor egl-18): WBPaper00004833

Genes expressed here: WBPaper00040986 (18):
C25D7.10, lsy-27, fkh-4, zip-8, hnd-1, pal-1, sup-37, nhr-49, lin-26, sdz-28, cdc-5L, die-1, eef-1A.1, myrf-2, ceh-41, R144.3, ceh-21, dhhc-10
